Organism: Macaca mulatta
Source: Gene Ontology annotations
Aspect: cellular component
Evidence codes: IBA biological aspect of ancestor; IEA electronic annotation

Genes annotated directly (2):
- EID3 (EP300 interacting inhibitor of differentiation 3): part of, IEA
- SMC6 (structural maintenance of chromosomes 6): part of, IBA; IEA

Genes annotated directly: part of, IEA; IBA (4):
- NSMCE1
- NSMCE2
- NSMCE4A
- SMC5 (structural maintenance of chromosomes 5)

GO term: Smc5-Smc6 complex
A conserved complex that contains a heterodimer of SMC proteins (Smc5p and Smc6p, or homologs thereof) and several other proteins, and is involved in DNA repair and maintaining cell cycle arrest following DNA damage. In S. cerevisiae, this is an octameric complex called Mms21-Smc5-Smc6 complex, with at least five of its subunits conserved in fission yeast and humans.
Identifier: GO:0030915
Parent terms: is a SUMO ligase complex; part of condensed chromosome
